# Dividing T cell, Spleen

Organism: Homo sapiens
Source: CellMarker 2.0
Tissue: Spleen
Condition: normal

Marker genes (8):
- IL7R (interleukin 7 receptor): experiment (PMID 34872616)
- CORO1A (coronin 1A): experiment (PMID 34872616)
- HMGB2 (high mobility group box 2): experiment (PMID 34872616)
- CD3D (CD3 delta subunit of T-cell receptor complex): experiment (PMID 34872616)
- TUBA1B (tubulin alpha 1b): experiment (PMID 34872616)
- ACTG1 (actin gamma 1): experiment (PMID 34872616)
- MK167: experiment (PMID 34872616)
- GAPDH (glyceraldehyde-3-phosphate dehydrogenase): experiment (PMID 34872616)

Papers: geneBasis: an iterative approach for unsupervised selection of targeted gene panels from scRNA-seq. Genome biology 2021 (PMID 34872616)
